microRNA set: TOMM20
Species: Homo sapiens
Database: miEAA, miRTarBase mature

microRNAs (76):
hsa-let-7d-5p, hsa-miR-1193, hsa-miR-1199-5p, hsa-miR-1207-5p, hsa-miR-1224-3p, hsa-miR-1225-3p, hsa-miR-1233-3p, hsa-miR-1233-5p, hsa-miR-1260a, hsa-miR-1260b, hsa-miR-1273h-5p, hsa-miR-1290, hsa-miR-149-3p, hsa-miR-155-5p, hsa-miR-18a-5p, hsa-miR-18b-5p, hsa-miR-1915-5p, hsa-miR-20a-5p, hsa-miR-221-3p, hsa-miR-224-5p, hsa-miR-2392, hsa-miR-30b-3p, hsa-miR-3124-3p, hsa-miR-3161, hsa-miR-3165,
hsa-miR-3167, hsa-miR-331-3p, hsa-miR-3605-5p, hsa-miR-3658, hsa-miR-3665, hsa-miR-3689a-3p, hsa-miR-3689b-3p, hsa-miR-3689c, hsa-miR-4273, hsa-miR-4303, hsa-miR-4433a-5p, hsa-miR-4523, hsa-miR-4663, hsa-miR-4728-5p, hsa-miR-4735-3p, hsa-miR-4736, hsa-miR-4763-3p, hsa-miR-502-5p, hsa-miR-503-5p, hsa-miR-5186, hsa-miR-5197-3p, hsa-miR-5197-5p, hsa-miR-548ac, hsa-miR-548at-3p, hsa-miR-548ay-3p,
hsa-miR-548bb-3p, hsa-miR-548d-3p, hsa-miR-548h-3p, hsa-miR-548z, hsa-miR-580-3p, hsa-miR-580-5p, hsa-miR-599, hsa-miR-628-5p, hsa-miR-668-3p, hsa-miR-670-3p, hsa-miR-6751-3p, hsa-miR-6778-5p, hsa-miR-6779-5p, hsa-miR-6780a-5p, hsa-miR-6785-5p, hsa-miR-6799-5p, hsa-miR-6841-3p, hsa-miR-6883-5p, hsa-miR-6894-5p, hsa-miR-7106-5p, hsa-miR-7150, hsa-miR-7160-5p, hsa-miR-8056, hsa-miR-8077, hsa-miR-876-5p,
hsa-miR-93-3p
